Kinase: IGF1R (insulin like growth factor 1 receptor)
Species: Homo sapiens
Database: KEA3, prePPI library
Content: binding partners predicted by PrePPI

Interacting proteins (1218):
AAK1, AANAT, AASS, ABI1, ABI3, ABL1, ABL2, ACAP2, ACTN1, ACTN2, ACTN4, ACVR1, ACVR1B, ACVR1C, ACVR2A, ACVR2B, ACVRL1, ADCY3, ADGRB1, ADIPOQ, ADNP, ADRB2, AFP, AGAP1, AGER,
AGT, AHCTF1, AHR, AHSG, AIDA, AKAP1, AKT1, AKT2, AKT3, ALCAM, ALK, ALOX15B, ALX4, AMBP, AMH, AMHR2, AMY2A, ANGPT1, ANK1, ANKRD7, ANLN, ANXA11, APBB1, APC, APP,
APPL1, AR, ARAF, AREG, ARHGDIA, ARHGEF11, ARHGEF12, ARRB1, ARRB2, ASAP1, ASB1, ASPM, ATR, ATXN1, AURKA, AURKB, AURKC, AXIN1, AXL, B4GALT1, BAG3, BAIAP2, BAP1, BARX1, BBS4,
BBS7, BCAN, BCAR1, BCL10, BCL2L1, BCL3, BIN3, BIRC2, BIRC3, BIRC5, BIRC6, BIRC7, BLK, BMP4, BMP7, BMPR1A, BMPR1B, BMPR2, BMX, BOC, BRAF, BRCA1, BRCA2, BRSK1, BRSK2,
BSG, BTC, BTG2, BTK, BTRC, BUB1B, C1QTNF1, C2CD3, CABLES1, CABLES2, CADM1, CALR, CAMK1, CAMK1D, CAMK1G, CAMK2A, CAMK2B, CAMK2D, CAMK2G, CAMKK1, CAMKK2, CAMKV, CAMP, CAMTA2, CAP2,
CARD19, CARD8, CASP8, CAT, CAV1, CAV3, CBL, CC2D1A, CCDC88A, CCKAR, CCL11, CCL2, CCL4, CCNA2, CCNB1, CCND1, CCND2, CCNE1, CCNG2, CCNT1, CCNY, CCP110, CD226, CD244, CD276,
CD28, CD2AP, CD3G, CD44, CD7, CD74, CD8A, CD8B, CDA, CDC42, CDC42BPA, CDC42BPB, CDC42BPG, CDC7, CDH1, CDH13, CDH2, CDH3, CDK1, CDK12, CDK13, CDK14, CDK15, CDK16, CDK17,
CDK18, CDK2, CDK3, CDK4, CDK5, CDK5R1, CDK6, CDK7, CDK8, CDK9, CDKL1, CDKL2, CDKL3, CDKL5, CDKN2B, CDKN2C, CDKN2D, CDON, CECR2, CELF1, CELSR1, CELSR2, CELSR3, CENPA, CENPV,
CETN2, CFL1, CFLAR, CHEK1, CHRNB2, CHUK, CILK1, CILP, CISH, CIT, CLASP1, CLASP2, CLIC4, CLK1, CLK3, CLK4, CLNK, CNKSR3, CNTF, CNTFR, CNTN2, CNTN4, CNTN6, COL14A1, COL1A1,
CRB1, CRK, CRKL, CRYAA, CSDE1, CSF1R, CSF2, CSK, CSNK1A1, CSNK1D, CSNK1E, CSNK1G1, CSNK1G2, CSNK2A1, CSNK2A3, CTNNB1, CTNND1, CUL3, CXCL8, CYP17A1, DAB1, DAB2, DAG1, DAPK1, DAPK3,
DAXX, DBH, DCC, DCLK1, DCLK2, DCTN3, DDR1, DDR2, DDX42, DGCR8, DGKD, DGKH, DGKZ, DHH, DIPK1B, DIPK2A, DLC1, DLG1, DLL4, DMPK, DMRT1, DNAAF2, DNAJA3, DOCK2, DOCK7,
DOK4, DOK5, DRD1, DRD2, DRD3, DRP2, DSCAM, DSCAML1, DUSP1, DUSP3, DUSP6, DVL2, DYNLT1, DYRK1A, EBI3, ECT2, EDA2R, EEA1, EFNA1, EFNA2, EFNB3, EGFR, EHD1, EIF2AK1, EIF2AK2,
EIF2AK3, EIF2AK4, EIF2S1, ELF3, EP300, EPB41L5, EPB42, EPHA1, EPHA10, EPHA2, EPHA3, EPHA4, EPHA5, EPHA6, EPHA7, EPHA8, EPHB1, EPHB2, EPHB3, EPHB4, EPHB6, EPO, EPOR, EPS8, ERBB2,
ERBB3, ERBB4, ERBIN, ERN1, ERN2, ESR1, ESR2, EXOC4, EZR, F10, F3, F7, FBXO6, FCER1A, FDPS, FEM1B, FER, FERMT1, FFAR2, FGF1, FGF10, FGF19, FGF2, FGF21, FGF3,
FGF4, FGF5, FGF6, FGF7, FGF8, FGF9, FGFR1, FGFR2, FGFR3, FGFR4, FGR, FKBP1A, FKBP4, FLNA, FLT1, FLT3, FLT4, FN1, FNDC3A, FOXA1, FOXA2, FOXC2, FOXF1, FOXJ1, FOXL2,
FOXO1, FOXO4, FREM2, FRK, FRS2, FRS3, FYN, FZD4, GAB1, GAB2, GABRA6, GAS7, GATA6, GBX2, GCHFR, GDF11, GH1, GHR, GHRHR, GHSR, GIGYF1, GIPC1, GIT1, GIT2, GKN1,
GLI1, GLI2, GLI3, GLRA1, GLRB, GNA11, GNAI1, GNAI2, GNAQ, GNB1, GNMT, GOPC, GPS2, GPX3, GRAP, GRB10, GRB14, GRB2, GRB7, GRK1, GRK2, GRK3, GRK4, GRK5, GRK6,
GRSF1, GSK3A, GSK3B, GUCY2D, H2AX, HACD3, HBEGF, HCK, HCLS1, HCRTR2, HECTD1, HFE, HGF, HGS, HHEX, HIPK1, HIPK2, HIPK3, HIPK4, HLCS, HMGB2, HMGXB4, HNF1A, HNF1B, HNF4A,
HOMER1, HOXA13, HOXA3, HOXA5, HOXB13, HOXB9, HOXC6, HOXD13, HOXD3, HRAS, HSP90AA1, HSP90AB1, HSPG2, HTR2A, HTR2B, HUS1, ICOSLG, IFNG, IGF1, IGF1R, IGF2, IGF2R, IGFBP1, IGFBP2, IGFBP3,
IGFBP5, IGFBP7, IGHE, IGHG4, IGKV1-33, IGKV1D-39, IGKV3-11, IGSF3, IHH, IKBKB, IKBKE, IL10, IL11RA, IL12B, IL12RB2, IL13RA1, IL13RA2, IL16, IL1A, IL1B, IL2, IL20, IL26, IL27RA, IL3,
IL31RA, IL33R, IL4, IL6, IL6R, IL6ST, IL7R, ILK, INHBB, INPP5D, INPPL1, INS, INSR, INSRR, INVS, IRAK1, IRAK2, IRAK3, IRAK4, IRF6, IRS1, IRS2, IRS4, IRX1, ITCH,
ITGA1, ITGA11, ITGA2, ITGA5, ITGA6, ITGA8, ITGAM, ITGB1, ITGB1BP1, ITGB2, ITGB3, ITGB4, ITGB5, ITK, ITSN1, JAG1, JAK1, JAK2, JAK3, JUP, KALRN, KCNA2, KCND2, KCNH2, KCNH6,
KCNH7, KCNIP3, KDM6B, KDR, KIT, KITLG, KL, KLHL13, KLHL21, KLHL9, KLK5, KMT2E, KSR1, L1CAM, LAMA1, LAMA5, LAMC1, LATS1, LATS2, LCK, LCP2, LEF1, LEMD3, LEPR, LHCGR,
LHX1, LHX4, LHX9, LIF, LIFR, LIMK1, LIMK2, LIN28A, LINGO1, LLGL1, LLGL2, LMCD1, LMTK1, LMTK2, LMTK3, LNX1, LNX2, LRP1, LRP2, LRRK1, LRRK2, LTB4R, LTC4S, LTK, LYN,
LYPD3, MADCAM1, MAG, MAK, MALT1, MAP1B, MAP2K1, MAP2K2, MAP2K4, MAP2K5, MAP2K6, MAP2K7, MAP3K1, MAP3K10, MAP3K11, MAP3K12, MAP3K13, MAP3K14, MAP3K19, MAP3K2, MAP3K20, MAP3K21, MAP3K3, MAP3K4, MAP3K5,
MAP3K6, MAP3K7, MAP3K9, MAP4K1, MAP4K2, MAP4K3, MAP4K4, MAP4K5, MAP7, MAPK1, MAPK10, MAPK15, MAPK3, MAPK4, MAPK6, MAPK7, MAPK8, MAPK8IP1, MAPK8IP2, MAPK9, MAPKAPK2, MAPKAPK5, MARK1, MARK2, MARK3,
MARK4, MAS1, MAST1, MAST2, MAST3, MAST4, MATK, MAX, MC1R, MCTP2, MDM2, MECOM, MED12, MERTK, MET, MEX3B, MIB1, MIB2, MID1, MINK1, MIXL1, MMS19, MNX1, MOS, MPP1,
MPZL1, MPZL3, MRE11, MST1R, MSX2, MTA3, MTMR2, MTOR, MTPN, MUSK, MXRA8, MYH10, MYH9, MYLK2, MYLK3, MYO3A, NAT2, NBR1, NCK1, NCK2, NCOR1, NDC80, NECTIN1, NECTIN2, NECTIN4,
NEDD4, NEK1, NEK11, NEK2, NEK3, NEK4, NEK6, NEK7, NEK8, NEK9, NEURL1, NEUROD1, NEXN, NF1, NF2, NFASC, NFKBID, NHERF4, NID1, NIM1K, NKX2-2, NKX2-6, NKX3-1, NKX6-1, NLGN1,
NLK, NLRP12, NMBR, NMUR2, NODAL, NOG, NOTCH1, NOTCH2, NOTCH3, NOTCH4, NOX5, NPHP1, NPHS1, NPM2, NPY5R, NR0B1, NR1H4, NR2F2, NR4A2, NR5A1, NRBP1, NRCAM, NRG1, NRP1, NTM,
NTN4, NTRK1, NTRK2, NTRK3, NTSR2, NUAK1, NUAK2, NUMB, NUMBL, NUSAP1, OGA, ONECUT1, ONECUT2, OOEP, OPHN1, OSM, OSMR, OTP, OTUD7B, OXSR1, OXT, P2RX6, P2RY12, P2RY4, PAFAH1B1,
PAK1, PAK2, PAK3, PAK4, PAK5, PARD3, PARD3B, PARD6A, PARD6B, PARD6G, PARP1, PARVA, PAX4, PBX1, PCBD1, PCBD2, PCDH12, PCDH18, PCDH8, PCDH9, PCGF2, PCSK5, PDE3B, PDGFA, PDGFB,
PDGFC, PDGFD, PDGFRA, PDGFRB, PDIK1L, PDLIM5, PDPK1, PDX1, PEBP1, PEX14, PEX5, PGF, PGR, PHB2, PHIP, PHKG1, PHKG2, PHLDA3, PICK1, PIK3C2A, PIK3C2B, PIK3C2G, PIK3CA, PIK3CD, PIK3R1,
PIK3R2, PIK3R3, PILRB, PIM1, PIM2, PINK1, PKDCC, PKMYT1, PKN1, PKN2, PLA2G10, PLA2G1B, PLAG1, PLCG2, PLD2, PLEK, PLEKHA1, PLK1, PLK2, PLK3, PLXNA1, PLXNA3, PLXNB1, PLXNB2, PLXND1,
POMK, POT1, PPARD, PPARG, PPAT, PPBP, PPP1R9B, PPP2CA, PPP2R1A, PPP5C, PRC1, PRICKLE2, PRKAA1, PRKAA2, PRKAB1, PRKACA, PRKACB, PRKACG, PRKAG1, PRKAR2A, PRKCA, PRKCB, PRKCD, PRKCE, PRKCG,
PRKCI, PRKCQ, PRKCZ, PRKD1, PRKD2, PRKD3, PRKDC, PRKG1, PRKG2, PRL, PRLR, PROK1, PROP1, PROX1, PRP4K, PRPF19, PRSS8, PSKH1, PSKH2, PSMD10, PSPN, PTAFR, PTEN, PTGDR, PTGS2,
PTK2, PTK2B, PTK6, PTPN1, PTPN11, PTPN2, PTPRA, PTPRE, PTPRF, PTPRG, PTPRK, PTPRM, PTPRN, PTPRT, PTPRU, PTPRZ1, PXDN, PXN, PYGO1, PYGO2, RAB11A, RAB11FIP3, RAB11FIP4, RAB26, RAB35,
RABGAP1, RACGAP1, RACK1, RAF1, RALA, RALB, RAPGEF2, RARA, RARG, RASA1, RBMS1, RBP4, RBPJ, REG1A, REL, RELA, RELN, REPS2, RET, REV1, RFX3, RFX6, RGS12, RGS14, RGS3,
RGS7BP, RGS9BP, RHOH, RHOQ, RIPK1, RIPK2, RNF8, ROBO1, ROBO4, ROCK1, ROCK2, ROR1, ROR2, ROS1, RPE65, RPGRIP1L, RPH3A, RPL11, RPL24, RPS6KA2, RPS6KA3, RPS6KA4, RPS6KA6, RPS6KB1, RPS6KB2,
RTKN, RTN4, RUVBL1, RXRA, RYK, S100A11, SBF2, SBK1, SCAP, SCRIB, SCUBE1, SCUBE3, SCYL3, SDCBP, SEMA3C, SEMA3F, SEMA5A, SEPTIN11, SEPTIN4, SEPTIN5, SEPTIN6, SEPTIN7, SEPTIN9, SFN, SFRP1,
SFRP5, SGK3, SH2B1, SH2B2, SH2D3A, SH3GL1, SH3RF1, SHC1, SHC3, SHH, SHROOM2, SHROOM3, SIK1, SIK2, SIK3, SIVA1, SKI, SKIL, SLA2, SLC23A3, SLC2A8, SLC8A1, SLC9A1, SLIT2, SLK,
SMAD1, SMAD2, SMAD3, SMAD5, SMAD7, SMAD9, SMARCC1, SMG1, SMURF1, SNAP29, SNAP91, SNX13, SNX27, SNX9, SOCS1, SOCS2, SOCS3, SOCS4, SOCS5, SOCS6, SOCS7, SORBS1, SORBS3, SOX15, SOX2,
SOX4, SOX9, SP100, SPAG9, SPAST, SPN, SPTBN1, SPTBN4, SRC, SRD5A1, SRMS, SRPK2, SRPX2, SRY, SSRP1, STAP1, STAR, STAT1, STAT3, STAT5A, STAT5B, STAT6, STK11, STK24, STK25,
STK26, STK3, STK32A, STK32B, STK32C, STK35, STK36, STK38, STK38L, STK39, STK4, STK40, STRADA, STRADB, STX2, STXBP4, SUMO2, SUMO4, SUPT6H, SYK, SYNJ1, TAF1, TAGLN, TAOK2, TAOK3,
TBCK, TBK1, TBX3, TBX5, TCF7L2, TEK, TERF1, TFCP2L1, TFG, TGFA, TGFB1, TGFB2, TGFB3, TGFBR1, TGFBR2, TGM2, TGM3, THBS1, THRA, THRSP, THY1, TIAM1, TIE1, TIMP3, TLK1,
TLK2, TLR4, TNC, TNF, TNFAIP8, TNFRSF1A, TNFSF11, TNIK, TNK1, TNK2, TNKS, TNKS2, TNS3, TP53, TP63, TP73, TRAF1, TRAF2, TRAF4, TRAF5, TRAF6, TRAF7, TRGV3, TRIB1, TRIB3,
TRIM13, TRIM16, TRIM25, TRIM27, TRPC1, TRPM8, TRPV5, TSC2, TSSK3, TSSK6, TTBK2, TTF1, TTK, TULP4, TXNIP, UBE2B, UBE2N, UBE3A, UHMK1, ULBP1, ULK1, ULK2, ULK4, UNC5A, UQCRH,
USP16, USP33, VAPA, VAV2, VAV3, VCAN, VDR, VEGFA, VEGFB, VEGFC, VEGFD, VHL, VPS45, VPS4A, VRK1, VRK2, VRK3, WDR44, WDR48, WDR77, WDTC1, WEE1, WFS1, WHRN, WNK1,
WNK2, WNK3, WT1, WWC1, WWP1, WWTR1, XIAP, YES1, YWHAB, YWHAE, YWHAG, YWHAH, YWHAQ, YWHAZ, ZAP70, ZDHHC13, ZDHHC17, ZNF106
